Organism: Homo sapiens
Source: Harmonizome dataset GeneSigDB Published Gene Signatures
Set type: PubMedID
Association: gene-PubMedID associations by PubMedID of publication reporting gene signature
Measurement: association by data aggregation

Genes (38):
ABLIM1, AQP3, ARID5B, ATP10B, ATP8A1, ATXN7L1, CBX3, CKAP5, CRYBG1, CSTA, DCLK1, DDIT4, DHRS12, FBXL7, FGL2, FRMD4B, GINS1, GPD1L, IL6ST, KAZN, KIF14, KLK13, LCN2, LGALS1, LPIN1,
MELK, OSBPL2, PFN2, PPP1R12B, PPP1R3C, SASH1, SCRN1, SLC7A1, SMAGP, SPOCK2, SVEP1, TMEM158, VPS8

Set: 12874079-Table3f
Study: PMID:12874079
Link: http://genesigdb.org/genesigdb/signaturedetail.jsp?signatureId=12874079-Table3f
